# Miyoshi Muscular Dystrophy

Organism: Homo sapiens
Source: Harmonizome dataset DisGeNET Gene-Disease Associations
Set type: disease
Association: gene-disease associations curated from genetic association studies
Measurement: genetic association by data aggregation from genome-wide association and other genetic association studies

Genes (8):
DYSF, CAPN3, DCTN1, ANO5, PARVB, PROM1, ANO1, ADD2

Link: https://www.disgenet.org/browser/0/1/0/C2750076
